Organism: Xenopus tropicalis
Source: Alliance of Genome Resources disease annotations
Evidence codes: IEA electronic annotation

Associated genes (1):
- fbxo11 (F-box protein 11): implicated via orthology, IEA based on FBXO11 (Hsa)

Disease: intellectual developmental disorder with dysmorphic facies and behavioral abnormalities
An autosomal dominant intellectual developmental disorder that has material basis in heterozygous mutation in FBXO11 gene on chromosome 2p16.
Identifier: DOID:0061129
Synonyms: FBXO11-related NDD; FBXO11-related neurodevelopmental disorder; IDDFBA
Parent terms: is a autosomal dominant intellectual developmental disorder; is a syndrome; is a Facies
